# cardiac muscle cell myoblast differentiation

Organism: Xenopus tropicalis
Source: Gene Ontology annotations
Aspect: biological process
Evidence codes: IEA electronic annotation

The process in which a relatively unspecialized cell acquires specialized features of a cardiac myoblast. A cardiac myoblast is a precursor cell that has been committed to a cardiac muscle cell fate but retains the ability to divide and proliferate throughout life.

Genes annotated directly (1):
- srf (serum response factor): acts upstream of or within, IEA

Identifier: GO:0060379
Synonyms: myocardial precursor cell differentiation
Parent terms: is a cardioblast differentiation; is a myoblast differentiation
